# cysteine-type endopeptidase regulator activity involved in apoptotic process

Organism: Macaca mulatta
Source: Gene Ontology annotations
Aspect: molecular function
Evidence codes: IEA electronic annotation

Binds to and modulates the activity of a cysteine-type endopeptidase involved in the apoptotic process.

Genes annotated directly (1):
- FOXL2 (forkhead box L2): enables, IEA

Further genes annotated to more specific terms (17):
- APAF1 (apoptotic peptidase activating factor 1)
- ATP2A3 (ATPase sarcoplasmic/endoplasmic reticulum Ca2+ transporting 3)
- BIRC2 (baculoviral IAP repeat containing 2)
- BIRC3 (baculoviral IAP repeat containing 3)
- BIRC7 (baculoviral IAP repeat containing 7)
- CASP8 (caspase 8)
- CTSH (cathepsin H)
- GAS6 (growth arrest specific 6)
- NAIP (NLR family apoptosis inhibitory protein)
- NKX3-1 (NK3 homeobox 1)
- NOL3 (nucleolar protein 3)
- PRDX3 (peroxiredoxin 3)
- PRDX5 (peroxiredoxin 5)
- SERPINB9 (serpin family B member 9)
- TNFSF14 (TNF superfamily member 14)
- VIL1 (villin 1)
- XIAP (X-linked inhibitor of apoptosis)

Identifier: GO:0043028
Parent terms: is a enzyme regulator activity
Child terms with annotated genes: cysteine-type endopeptidase activator activity involved in apoptotic process (5); cysteine-type endopeptidase inhibitor activity involved in apoptotic process (12)
